Gene set: RPL25
Species: Saccharomyces cerevisiae
Database: YeastEnrichr library PPI Hubs BioGRID 2018
Set type: interaction partners of the named gene

Genes (94):
- ARD1 (peptide alpha-N-acetyltransferase complex A subunit ARD1)
- RPL3 (60S ribosomal protein uL3 RPL3)
- EGD1 (Egd1p)
- SNL1 (Snl1p)
- ERG13 (hydroxymethylglutaryl-CoA synthase)
- ECM29 (Ecm29p)
- RPL16A (60S ribosomal protein uL13 RPL16A)
- UBP3 (mRNA-binding ubiquitin-specific protease UBP3)
- VID30 (glucose-induced degradation complex subunit VID30)
- RPN11 (proteasome regulatory particle lid subunit RPN11)
- SPB1 (27S pre-rRNA (guanosine2922-2'-O)-methyltransferase)
- VID24 (glucose-induced degradation complex subunit VID24)
- URB1 (Urb1p)
- CPR6 (peptidylprolyl isomerase CPR6)
- RPS2 (40S ribosomal protein uS5 RPS2)
- HSP82 (Hsp90 family chaperone HSP82)
- ASC1 (40S ribosomal protein RACK1 ASC1)
- RRP1 (Rrp1p)
- NOP15 (rRNA-binding ribosome biosynthesis protein NOP15)
- RPF2 (rRNA-binding ribosome biosynthesis protein RPF2)
- RPL4A (60S ribosomal protein uL4 RPL4A)
- ULP2 (SUMO protease ULP2)
- RPB3 (DNA-directed RNA polymerase II core subunit RPB3)
- NOC2 (mRNA-binding ribosome synthesis protein NOC2)
- BFR1 (Bfr1p)
- SEC31 (Sec31p)
- SKI3 (SKI complex subunit tetratricopeptide repeat protein SKI3)
- PUF6 (Puf6p)
- TMA108 (Tma108p)
- VAM6 (Vam6p)
- PSE1 (importin PSE1)
- SAM50 (SAM complex subunit SAM50)
- PAB1 (polyadenylate-binding protein)
- TMA46 (translation machinery-associated protein TMA46)
- STM1 (Stm1p)
- NOP7 (mRNA-binding ribosome synthesis protein NOP7)
- FUS3 (mitogen-activated serine/threonine-protein kinase FUS3)
- SDA1 (Sda1p)
- RPS3 (40S ribosomal protein uS3 RPS3)
- PAT1 (deadenylation-dependent mRNA-decapping factor PAT1)
- RVB2 (RuvB family ATP-dependent DNA helicase reptin)
- NOG2 (putative GTPase NOG2)
- SSB2 (Hsp70 family ATPase SSB2)
- NSA2 (rRNA-processing protein NSA2)
- NOC4 (ribosome biosynthesis protein NOC4)
- DBP5 (ATP-dependent RNA helicase DBP5)
- MCM7 (DNA replication licensing factor MCM7)
- MAK5 (ATP-dependent RNA helicase)
- BRE5 (Bre5p)
- SXM1 (Sxm1p)
- RPL2A (60S ribosomal protein uL2 RPL2A)
- MEX67 (Mex67p)
- KRR1 (ribosome biosynthesis protein KRR1)
- RKR1 (ubiquitin-protein ligase RKR1)
- BUD20 (Bud20p)
- KAP123 (karyopherin KAP123)
- CIC1 (Cic1p)
- RQC1 (Rqc1p)
- NOP4 (mRNA-binding ribosome biosynthesis protein NOP4)
- CDC28 (cyclin-dependent serine/threonine-protein kinase CDC28)
- NMD3 (ribosome-binding protein NMD3)
- GIS2 (mRNA-binding translational activator GIS2)
- NOG1 (putative GTPase NOG1)
- RLP7 (Rlp7p)
- UBP13 (ubiquitin-specific protease UBP13)
- ORC1 (origin recognition complex subunit 1)
- NPL3 (mRNA-binding protein NPL3)
- NAM7 (ATP-dependent RNA helicase NAM7)
- ARX1 (putative hydrolase)
- SBP1 (Sbp1p)
- IXR1 (DNA-binding transcription repressor IXR1)
- NAB2 (mRNA-binding protein NAB2)
- DHH1 (DExD/H-box ATP-dependent RNA helicase DHH1)
- RSA4 (Rsa4p)
- SCP160 (Scp160p)
- DSN1 (MIND complex subunit DSN1)
- LSM1 (Lsm1p)
- NUG1 (RNA-binding GTPase NUG1)
- NOP2 (rRNA (cytosine-C5-)-methyltransferase NOP2)
- FIN1 (Fin1p)
- TRM112 (RNA methylation protein TRM112)
- RIX1 (Rix1p)
- EBP2 (Ebp2p)
- SLF1 (Slf1p)
- ZUO1 (zuotin)
- RRP17 (rRNA-processing protein RRP17)
- LOC1 (Loc1p)
- TOM1 (E3 ubiquitin-protein ligase TOM1)
- BRX1 (ribosome biogenesis protein BRX1)
- RPB2 (DNA-directed RNA polymerase II core subunit RPB2)
- HAS1 (ATP-dependent RNA helicase HAS1)
- YRA1 (RNA-binding protein YRA1)
- NAF1 (RNA-binding snoRNP assembly protein)
- SPB4 (ATP-dependent RNA helicase SPB4)
